histiocytic
Homo sapiens, Harmonizome dataset GeneRIF Biological Term Annotations

Set type: biological term
Association: gene-biological term associations from literature-supported statements describing functions of genes
Measurement: association by literature curation

Genes (10):
BRAF, CD19, CD207, CEBPA, HAVCR2, PAX5, PDPN, REL, TIMD4, TNFAIP2
